GO term: negative regulation of ovarian follicle development
Species: Bos taurus
Database: Gene Ontology annotations
Description: Any process that stops, prevents or reduces the frequency, rate or extent of ovarian follicle development.
Identifier: GO:2000355
Parent terms: is a negative regulation of developmental process; is a regulation of ovarian follicle development
Regulates: negatively regulates ovarian follicle development
Aspect: biological process
Evidence codes: IEA electronic annotation; ISS sequence or structural similarity

Genes annotated directly (2):
- AMH (anti-Mullerian hormone): involved in, ISS
- HYAL3 (hyaluronidase 3): involved in, IEA
